# negative regulation of inflammatory response

Organism: Homo sapiens
Source: Harmonizome dataset GO Biological Process Annotations 2025
Set type: biological process
Association: gene-biological process associations from curated gene annotations
Measurement: association by literature curation

Any process that stops, prevents, or reduces the frequency, rate or extent of the inflammatory response. (Gene Ontology, GO_0050728)

Genes (122):
TREM2, GATA3, SLAMF8, APCS, FPR2, IL22, OTULIN, CCN3, TRIM45, INS, NR1H3, CXCL17, PPARA, PRKCD, PPP1R13L, TNFAIP3, ISL1, PTGER4, FNDC4, FAM76B, EXTL3, MFHAS1, NR1H4, KLF4, LPCAT3,
NLRC3, GIT1, MKRN2, SRC, IL22RA1, PLK2, YES1, ENPP3, GBA1, TIPE2, APOA1, SIRPA, CD200R1, GPS2, PYDC2, REG3A, PTGIS, SLC39A8, ELF4, ADIPOQ, ELANE, TRIM65, IL10, SHARPIN, GHSR,
GPER1, GSTP1, APOE, GRN, PLCG1, TNFAIP6, RHBDF2, LYN, SMPDL3B, GPR31, ALOX5, MIA3, AHR, FYN, HLA-DRB1, CYLD, SIGLEC10, TEK, LRFN5, GHRL, MMP26, FEM1C, RPS19, METRNL, C1QTNF3,
GNAS, MAPK14, AOAH, MEFV, NR1D1, PTPN2, PROC, CDH5, CD200, UACA, IL33, SELENOS, FURIN, ACOD1, TYRO3, MACIR, IL13, NR1H2, FGR, NLRP3, RORA, NR5A2, FXR1, MDK, VPS35,
IL10RA, NFKB1, SBNO1, MAPK7, HCK, TMSB4X, TNFRSF1B, SAA2, IRGM, PPARG, SYK, RB1, IGF1, IL4, FFAR4, PTPN6, TNFRSF1A, NLRP12, MVK, PPARD, CLEC12A, STAT3

Link: http://amigo.geneontology.org/amigo/term/GO:0050728
